Organism: Homo sapiens
Source: Enrichr library Elsevier Pathway Collection
Set type: genes taking part in a curated pathway
Resource: http://www.transgene.ru/disease-pathways/

Genes (14):
- B4GALT2 (beta-1,4-galactosyltransferase 2)
- FUT1 (fucosyltransferase 1 (H blood group))
- B4GALT3 (beta-1,4-galactosyltransferase 3)
- FUT3 (fucosyltransferase 3 (Lewis blood group))
- B3GALT2 (beta-1,3-galactosyltransferase 2)
- FUT5 (fucosyltransferase 5)
- FUT2 (fucosyltransferase 2 (H blood group))
- FUT9 (fucosyltransferase 9)
- B3GALT1 (beta-1,3-galactosyltransferase 1)
- FUT6 (fucosyltransferase 6)
- B4GALT4 (beta-1,4-galactosyltransferase 4)
- B4GALT1 (beta-1,4-galactosyltransferase 1)
- B3GALT5 (beta-1,3-galactosyltransferase 5)
- FUT4 (fucosyltransferase 4)

Gene list: Lacto- and Neolacto-Type Glycosphingolipid Biosynthesis
